regulation of Wnt signaling pathway, planar cell polarity pathway
Macaca mulatta, Gene Ontology annotations

Any process that modulates the frequency, rate or extent of Wnt signaling pathway, planar cell polarity pathway.

Identifier: GO:2000095
Synonyms: regulation of PCP pathway; regulation of Wnt receptor signaling pathway, planar cell polarity pathway; regulation of Wnt receptor signalling pathway, planar cell polarity pathway; regulation of Wnt-activated signaling pathway, planar cell polarity pathway
Parent terms: is a regulation of non-canonical Wnt signaling pathway
Regulates: regulates Wnt signaling pathway, planar cell polarity pathway
Child terms with annotated genes: positive regulation of Wnt signaling pathway, planar cell polarity pathway (3)
Aspect: biological process
Evidence codes: IBA biological aspect of ancestor; IEA electronic annotation

Genes annotated directly (3):
- DACT1 (dishevelled binding antagonist of beta catenin 1): involved in, IBA; IEA
- NPHP3 (nephrocystin 3): involved in, IEA
- ZNRF3 (zinc and ring finger 3): involved in, IEA

Further genes annotated to more specific terms (3):
DAB2, NKD1, PLEKHA4
